Organism: Mus musculus
Source: miEAA, miRWalk GO mature

microRNAs (11):
- mmu-miR-17-5p
- mmu-miR-33-5p
- mmu-miR-340-5p
- mmu-miR-122-5p
- mmu-miR-19b-3p
- mmu-miR-301b-3p
- mmu-miR-9-5p
- mmu-miR-758-3p
- mmu-miR-26a-5p
- mmu-miR-425-5p
- mmu-miR-223-3p

microRNA set: GO0042157 lipoprotein metabolic process
